Organism: Candida parapsilosis CDC317
Source: Gene Ontology annotations
Aspect: cellular component
Evidence codes: IEA electronic annotation

Genes annotated directly (1):
- MIP1: part of, IEA

GO term: gamma DNA polymerase complex
A DNA polymerase complex consisting of a large subunit, responsible for the catalytic activities, and a small accessory subunit. Functions in the replication and repair of mitochondrial DNA.
Identifier: GO:0005760
Parent terms: is a DNA polymerase complex; is a mitochondrial protein-containing complex; part of mitochondrial matrix
